Gene set: PMC10022194-12957 2022 2836 MOESM1 ESM.xlsx-down-regulated-Unnamed 3
Species: Homo sapiens
Database: Enrichr library Rummagene signatures
Study: PMC10022194
Set type: gene sets mined from supplementary tables of open-access papers
Resource: https://rummagene.com/

Labelled down (47):
ADAMTS5, ADD3, AFAP1L2, AOC3, CBX7, CD93, CDH13, CDH3, CHODL, CRYBG3, EBF1, EGFL7, EMILIN1, FAM167A, FAM167B, FBXL3, HOXD1, HOXD3, HPCAL4, HSPG2, IL1R2, LUM, MYH11, MYLK, MYO5C,
NEBL, NPHS1, NR4A1, PDGFRB, PDZD2, PEAR1, PEG3, PELI2, PLEKHG1, PPP1R16B, RAPH1, SCN2A, SEC14L1, SHANK3, SIM2, SLC4A9, SYNE1, SYNPO2, TACSTD2, TMEM204, TMPRSS4, TNS1
